combined oxidative phosphorylation deficiency 55
Homo sapiens, Rat Genome Database disease ontology annotations

A combined oxidative phosphorylation deficiency that has material basis in homozygous, compound heterozygous, or heterozygous mutation in the POLRMT gene on chromosome 19p13.

Identifier: DOID:0070428
Synonyms: COXPD55; POLRMT-RELATED CONDITION
Parent terms: is a autosomal genetic disease; is a combined oxidative phosphorylation deficiency
Evidence codes: IAGP association of genotype and phenotype

Genes annotated directly (1):
- POLRMT (RNA polymerase mitochondrial): IAGP from ClinVar; IAGP from OMIM; IAGP from ClinVar PMID:25741868; 1 more
